# central nervous system maturation

Organism: Gallus gallus
Source: Gene Ontology annotations
Aspect: biological process
Evidence codes: IEA electronic annotation

A developmental process, independent of morphogenetic (shape) change, that is required for the central nervous system to attain its fully functional state. The central nervous system is the core nervous system that serves an integrating and coordinating function. In vertebrates it consists of the brain and spinal cord. In those invertebrates with a central nervous system it typically consists of a brain, cerebral ganglia and a nerve cord.

Genes annotated directly (1):
- ATP6AP2 (ATPase H+ transporting accessory protein 2): involved in, IEA

Further genes annotated to more specific terms (1):
CEND1

Identifier: GO:0021626
Parent terms: is a anatomical structure maturation; part of central nervous system development
Child terms with annotated genes: hindbrain maturation (1)
